Organism: Rattus norvegicus
Source: miEAA, GO Annotations indirect mature

microRNAs (1):
rno-miR-133a-5p

microRNA set: regulation of angiotensin-activated signaling pathway (GO:0110061)
